Organism: Homo sapiens
Source: ChEA3 tissue library, breast
Content: genes co-expressed with the factor in samples of this tissue

Co-expressed genes (300):
RTP5, RP11-641A6.5, STAT5B, ALOX12P1, IGHV1OR21-1, RP11-46I8.1, LELP1, HTR3D, PRAMEF29P, IL6RP1, BX682235.1, AC005008.3, XXYAC-YR12DB5.1, CTD-2017D15.1, MUPP, OR9G3P, MED15P3, HMGN2P19, RP13-228J13.10, CXCR3, RP11-451O18.1, COL11A2P1, RP11-8L8.1, PRADC1P1, CTC-412M14.6,
OR5G1P, NSFL1C, WHRN, SERPINA7P1, TAAR4P, PAXBP1P1, RP11-671E7.1, SEC14L2, NXF5, RNPS1P1, PRPF19P1, ADGRF5P2, RP11-972P1.8, FRMD8P1, MTCO3P46, IGLC4, ZNF335, RP11-406A20.5, TREML5P, RP11-379P1.4, NDUFB4P4, RP11-221H10.2, OSTCP2, TRBV2, BCRP9,
RP11-561B11.1, RP11-101B14.1, RP11-555H23.1, IGLV3-31, DUTP4, TULP3P1, RP11-109E12.4, POLR2KP2, MTND4LP21, OR4S1, ATP5PDP4, BFSP2, KB-288A10.19, IFNA13, HINT2P1, OR5M1, RP1-229K20.8, FAM186A, GPR33, CHRNB3, CTD-2564P9.3, FNBP1P1, RP11-330M2.3, RPS26P21, WNT10A,
KRTAP4-7, RP1-229K20.9, NEUROD6, ABRA, BPY2, BPY2B, BPY2C, RPS20P22, CIAO2AP1, TRAV8-6, MTAPP1, RPL12P44, AC073464.6, DDTP1, CYCSP32, MTND5P41, CLDN18, GRXCR1, KCTD2, TNPO1P1, KCP, TNRC18P3, AC244489.1, IQCF6, METTL17,
RP11-382N13.6, RNF113A, USP17L1, CFL1P6, RP11-627D16.2, NOP56P2, TECTA, CYTH2, LRWD1, RP11-456A14.1, NPIPA8, RP11-134K13.2, TRBV3-1, KRT18P13, HDAC1P2, RP11-748H22.2, NOX3, RP11-393N4.2, OR7E149P, GZMOP, AC112198.1, RP11-420K14.3, ST13P18, PIWIL2, JAKMIP2,
SUMO2P7, KIF21B, RP11-727F15.14, RP11-373E16.1, CBY2, OR2I1, EEF1A1P19, DNAI2, TMEM81, SELPLG, RP1-305G21.1, ZNF749, RCBTB2P1, RNF222, CATIP, ARB2BP, ATP6V1F, GHRL, RP11-270M14.1, GAPDHP41, DUX4L26, PPIAP33, ZNF416, OR3A3, RP5-878I13.1,
PRAMEF9, FBXO10, ZNF971P, USP49, THEMIS3P, RBBP8P1, CNIH3, C4orf50, DUX4L17, PLEKHO1, RP11-23F23.3, UCMA, HAUS8P1, ST7L, RP11-147K6.1, ZNF589, PPY2P, DLGAP3, ZNF92P1Y, RPS4XP1, GS1-124K5.9, MTCYBP19, B3GNT6, KIAA0586, ADRB3,
RP11-12P19.2, RP11-211N8.6, MTND6P19, FER1L5, SNX11, CXCR6, RESP18, USP29, RP11-66N11.6, CEACAM21, LL22NC03-48A11.14, HORMAD2, LAIR2, BECN2, RP11-314N2.2, SUGP1, ATG14, LL22NC03-22A12.9, OR51A10P, RP11-182E14.1, DUX4L37, RP11-501H19.2, RP11-339B21.8, AC068042.1, NANOGP7,
NT5C1A, CCT8L2, PRSS46P, CTD-2533K21.2, CICP5, RP11-815I9.3, CTD-3187F8.12, KRTAP9-7, OR6K6, RP13-177J6.3, AC009892.2, RP11-452D2.1, ST6GALNAC6, RP1-48J14.1, UNC93B8, KRT8P27, RP11-192B18.1, STK25P1, RP11-174E22.2, OR10AH1P, OR4C3, RP11-541H12.1, GU182352.1, DUXAP11, BEND5,
HNF1A, RP11-19G24.2, AC008746.10, IGLVIVOR22-2, ATP5PBP6, RP11-560A7.1, AC005034.2, CTC-425K20.1, RP11-162O12.1, RCC2P8, TRPC7, SOCS2P1, CST12P, GS1-466O4.3, ZNF831, RP11-166N6.1, RP11-81A22.5, CYTH1, NHERF4, AC005255.5, RP11-552O4.2, PLEKHG5, CT47A6, CCER1, AMMECR1LP1,
IFITM4P, WIZP1, PPP2R3B, FDPSP8, AARS1P1, SDCBP2P1, OR9G1, RP11-26C10.1, UBE2L4, PVALEF, BOLL, RGS8, FKBP4P2, DUX4L27, OR6Q1, RP11-196G18.1, RP13-254B10.1, PLA2G5, UGT1A13P, HMGN2P28, RP11-486E2.1, H2BW2, RP1-47A17.1, RP1-102E24.6, RPL23AP14,
SEC31B, SLC22A13, SPAG11A, OR4C45, GAS2L1, SLC17A8, KY, TBXT, ZNF141, CICP26, PCDHB19P, AC023491.2, CLCNKB, WI2-2118C23.2, RP11-312J18.7, BICD1P1, SOAT2, FAM166AP4, SLC25A3P1, ST13P11, FAM227B, OR13E1P, RP11-235P11.1, AXIN1, RP11-106M3.2

Transcription factor: BACH2 (BACH transcriptional regulator 2)
